microRNA set: PRR7
Species: Homo sapiens
Database: miEAA, miRTarBase mature

microRNAs (2):
hsa-miR-421, hsa-miR-26b-5p
